Organism: Homo sapiens
Source: ChEA3 tissue library, adipose
Content: genes co-expressed with the factor in samples of this tissue

Co-expressed genes (300):
ZNF865, CRTC1, ZBTB7A, CHERP, ZDHHC8, RELA, RAB11B, RAI1, FBRS, BICRA, SF3A2, ERF, CDC42EP1, SETD1A, MED25, MLLT1, MTA1, ARHGDIA, WIZ, BAHCC1, TICAM1, LTBP3, PPDPF, MRTFA, SSBP4,
PIP5K1C, A4GALT, SCAMP4, CNOT3, NFIX, PRR12, EHD2, MEN1, PTBP1, ATXN2L, TCF3, BTBD2, BCL9L, SYDE1, KHSRP, HSPB1, RTL8C, HNRNPUL1, ZNF213, UBALD1, NLGN2, PTMS, RBM42, HIC1, DLGAP4,
CD248, SCAF1, SGSH, ZNF358, TMEM259, CSNK1D, RNF208, RARA, CACTIN, PRR14, NCOR2, ZNF598, SAMD4B, MOSPD3, ZNF579, RFNG, LRFN4, CUEDC1, PRRC2A, ZNF362, LRCH4, ADGRA2, MED15, ZC3H3, FOXP4,
MYPOP, RTL8A, FBRSL1, GNA11, SSBP3, IDUA, TGFB1I1, ZMIZ2, LZTS2, ATN1, EHD1, AKT1S1, DMWD, GAS2L1, TRIM47, ARF1, TOLLIP, NUMBL, GNB2, RABL6, OSBPL5, B3GNT8, RNPEPL1, IRX3, TAF4,
ANKRD11, FAAP20, CCDC97, RFX1, SYVN1, INF2, RALY, ZNF503, CTDNEP1, MAP2K5, RAB11FIP3, EPN1, NELFA, PTPN23, MXRA8, SIX5, MAP2K7, HDAC7, MAP3K10, DVL3, UPF1, SLC75A1, TMEM184B, MIB2, PIGQ,
TSC22D4, IFFO1, GAA, TELO2, ENTREP3, RPLP1, EPN2, INPP5E, HDAC10, TNK2, C1orf159, SHKBP1, ZNF628, CAMTA2, ZC3H18, CTBP1, NPDC1, HOXC4, ZYX, RAB3IL1, PIAS3, EMD, RHOT2, FLYWCH1, CDK11B,
LMF2, PLCD3, PLXNA3, ARSA, PAK4, TMUB1, FIZ1, BAG6, PELP1, TNRC18, LIME1, CLEC3B, H1-10, RHBDF1, RANBP3, HDAC5, SYNGAP1, TSPAN4, UBA1, GNAI2, INPPL1, PIDD1, SART1, TBX1, ACTN4,
CLCN7, DTX2, BCL3, PPP2R3B, HNRNPA0, UBE2I, CITED4, JUND, PACS2, ABHD17A, SORBS3, UCKL1, U2AF2, COL18A1, MED22, PLXND1, MED16, FHIP2B, UBE2J2, CYB5R3, SSC5D, NDOR1, RP4-583P15.15, ZNF768, REXO1,
TMEM240, MAP1S, CIZ1, MEF2D, SLC67A1, ELAVL1, RP11-5A19.5, UCN, ZFTRAF1, SLC9A1, RNPS1, CIC, GAK, ULK1, SCRIB, MGRN1, STRN4, CITED2, AGAP3, IQSEC2, TESK1, CPSF1, PCDHGC3, RUSC1, CENPB,
NPRL3, SLC39A4, SPATA2, HCFC1, MARK4, AC138969.4, HOMER3, RIPOR1, PML, LTBP4, EFEMP2, RARG, NPIPA1, MAN2B2, MINK1, CSNK1G2, SOD3, ACTMAP, GATAD2A, NFIC, SLC2A4RG, MAP1LC3A, CLIP3, TMEM86B, LRRC32,
FAM43A, MAP3K11, ATG4B, LRFN1, PCOLCE, SKI, RAVER1, TRIM8, ORAI1, TNFRSF1A, SNAPC4, PITPNM2, UNC93B1, PALM, GET4, PKN1, ARHGEF17, NACC2, SETD1B, KDELR1, CAPN1, TCF7L1, KIFC3, NPEPL1, ACD,
FAM222B, TRIP6, CPTP, CHMP1A, ATP5F1D, HOXC10, CST3, CSF1, LRP10, MAPK8IP3, WRAP73, INTS1, ATF6B, UBXN6, SDF4, DNM2, GIT1, BRD1, GTPBP6, ZNF319, MBD6, PACS1, SF3B4, FRS3, HMG20B

Transcription factor: ZNF703 (zinc finger protein 703)
